# MYRFL (myelin regulatory factor like)

Organism: Homo sapiens
Source: ChEA3 tissue library, heart
Content: genes co-expressed with the factor in samples of this tissue

Co-expressed genes (300):
FCRL1, ZIM2, ADAMTS7P1, CTD-2027I19.2, AC008074.1, RP5-874C20.8, PFN4, CEACAM21, CFAP161, RP11-1012A1.4, TSEN2P1, RP1-101G11.2, NOX3, SKAP1, IGLV8-61, PMF1-BGLAP, INMT-MINDY4, CHURC1-FNTB, AC002985.3, ZFP91-CNTF, AQP7P3, IGHV5-51, CAPN14, CATSPER3, LYG1,
EFHB, LY86, CRTAM, PRRG2, C10orf95, LRRC34, RNASEH2B, WDR49, MPL, EHF, CCDC158, PPP1R36, DNAAF11, NPM2, VWA3A, ARPC4-TTLL3, CYP7B1, CNTN2, EAF2, ZMYND15, LHX9, TSNAXIP1, CCDC62, CD247, C8G,
GDPD1, ASIC4, ZHX1-C8orf76, TSKS, RP11-793H13.10, PSME1, KIF19, FAM13C, NPY5R, WASHC3, HCST, COX7A1, CD3E, CES1P1, FAM81B, DPEP2, RBAK-RBAKDN, KRABD1, SHLD1, RPGRIP1, TREM2, MCF2, ZFP69, EXOC3L4, CDKN3,
THSD7B, WSCD2, NUDT6, NSMCE2, IL36R, COP1, SLC25A3, DMC1, PRIMPOL, CRYZ, C1orf54, TTC21A, RAD51C, ELL3, ANO4, COX7A2, PLA2G12B, CALCR, PARD6A, ZNF846, S100A2, ZNF622, LIPT2, PEX11G, SPIN2B,
UCP1, TBC1D10C, AGMO, ZNF221, BTBD8, ENOX1, ANGPTL5, CTD-2583A14.10, TMEM63C, KHK, ALOX15B, ZCWPW1, MRPS22, SCGB2B2, CTD-2192J16.17, PAK3, AC084219.2, SPMIP6, RUNDC3B, TRAPPC13, GLT1D1, DCAF6, ATOX1, AURKC, KIF25,
ETFDH, KLHDC9, FAM149A, DTX2P1, ZNF222, ZNF653, PNPLA4, RBM34, GLMN, ASB14, KATNAL2, HHAT, INTS8, TTC16, MTMR14, ZNF235, INTS9, TSLIG2, VIP, SLC15A1, ZNF346, UQCR10, THUMPD2, PTCD3, ZNF696,
PIWIL4, GDAP1, KLHDC1, EIF1, PACRGL, ZNF461, PDE6B, ZNF34, CA9, IL2RB, NEMP2, CEP19, CMSS1, RAP1A, MYL2, IFT54, THYN1, ZNF670, LRRC27, ZNF2, PEX3, MUSK, IL20RA, SPAG7, NFKB1,
SGK2, ASIP, P2RX4, ZFP1, HEXIM2, CSDE1, SH2D2A, NEK11, RP11-762I7.5, CCDC47, MAP7D1, CCDC167, SNHG28, COG2, ARHGAP15, PTPN7, PCDH19, LRRC23, IL18RAP, FRRS1, MLH1, DNAJC24, DZANK1, AIMP1, MAGOH,
REM1, RASGRP4, ZNF879, AOAH, CLCNKA, MTIF3, CRHR2, MRPL47, TOR1AIP1, AFMID, GFRA3, C11orf52, FBXL5, MTM1, UQCRC1, VPS37D, TDRD3, ENPP5, ZFAND4, GFAP, HEATR5B, RASAL3, CATSPERT, UBE2M, MYRIP,
GCHFR, ALKAL2, TCEANC, ZNF223, HDDC2, NEK5, TSPAN1, ZNF143, AC007192.4, ZNF233, MAT2B, NOP10, TNNT2, IL34, ZNF285, MAEL, HAUS8, CLGN, HYI, HELQ, CHURC1, ACTN2, AMN1, IFT74, SCNN1D,
ASB9, BRINP2, GFRA2, ZNF18, ZNF182, NSL1, BATF2, ABCC8, IFT27, POLE2, TRIM63, CD81, GET3, KIF17, B3GALNT2, SLC10A7, MIER1, PARP6, FLT3LG, ANKDD1A, STRN3, DLGAP3, TRNAU1AP, FSAF1, IL15,
TOP6BL, TYROBP, HPGDS, TMEM39B, DLG2, BBS9, PLS1, AQP7P4, OXNAD1, SLC9A5, INO80B, LARP7, PAM, ZFYVE21, ING4, SLC4A1AP, DYRK4, CDKN2AIP, DSG1, PYROXD2, AQP7P2, PSMB7, HLA-DRB5, NPL, TTC12
